Organism: Saccharomyces cerevisiae S288C
Source: Alliance of Genome Resources disease annotations
Evidence codes: IEA electronic annotation

Associated genes (3):
- PHO87 (SPX domain-containing inorganic phosphate transporter): implicated via orthology, IEA based on SLC13A5 (Hsa)
- PHO90 (SPX domain-containing inorganic phosphate transporter): implicated via orthology, IEA based on SLC13A5 (Hsa)
- PHO91 (Pho91p): implicated via orthology, IEA based on SLC13A5 (Hsa)

Disease: developmental and epileptic encephalopathy 25
A developmental and epileptic encephalopathy characterized by onset in early infancy of refractory seizures, global developmental delay with intellectual disability, persistent neurologic symptoms, and dental anomalies that has material basis in homozygous or compound heterozygous mutation in the SLC13A5 gene on chromosome 17p13.
Identifier: DOID:0080453
Synonyms: DEE25; developmental and epileptic encephalopathy 25 with amelogenesis imperfecta; early infantile epileptic encephalopathy 25; early infantile epileptic encephalopathy 25 with amelogenesis imperfecta; EIEE25; SLC13A5 citrate transporter disorder
Parent terms: is a early infantile epileptic encephalopathy; is a autosomal recessive disease; is a developmental and epileptic encephalopathy
